histone deacetylase complex
Mus musculus, Gene Ontology annotations

A protein complex that possesses histone deacetylase activity.

Identifier: GO:0000118
Synonyms: HDAC complex
Parent terms: is a nuclear protein-containing complex; is a catalytic complex; part of nucleoplasm
Child terms with annotated genes: Swr1 complex (14); NuRD complex (17); Set3 complex (2); Rpd3L-Expanded complex (2); Sin3-type complex (22)
Aspect: cellular component
Evidence codes: IBA biological aspect of ancestor; IDA direct assay; IEA electronic annotation; IPI physical interaction; ISO sequence orthology; ISS sequence or structural similarity; TAS traceable author statement

Genes annotated directly (29):
- Hdac10 (histone deacetylase 10): part of, IEA; ISO; ISO PMID:11677242
- Tbl1x (transducin beta like 1 X-linked): part of, IBA; ISO
- Phf21a (PHD finger protein 21A): part of, ISO; IBA
- Hdac8 (histone deacetylase 8): part of, TAS PMID:12711221; IBA
- Mbd2 (methyl-CpG binding domain protein 2): part of, IDA PMID:11274056; IEA
- Hdac4 (histone deacetylase 4): part of, IBA; ISO
- Sap18 (Sin3A-associated polypeptide 18): part of, ISO PMID:9511770
- Sap30l (SAP30-like): part of, ISS; IBA; ISO
- Satb2 (special AT-rich sequence binding protein 2): part of, IDA PMID:18255031
- Hdac1 (histone deacetylase 1): part of, TAS PMID:12711221; IPI with Rere PMID:14645126; IEA; ISO
- Tbl1xr1 (Tbl1x/y related 1): part of, IBA; IEA; ISO
- Mideas (mitotic deacetylase associated SANT domain protein): part of, IBA; ISO
- Hdac11 (histone deacetylase 11): part of, TAS PMID:12711221; IBA; IEA; ISO
- Ncor2 (nuclear receptor co-repressor 2): part of, IDA PMID:15832170
- Hdac2 (histone deacetylase 2): part of, TAS PMID:12711221; ISO
- Zfp541 (zinc finger protein 541): part of, IDA PMID:18849567; IBA
- Hdac3 (histone deacetylase 3): part of, TAS PMID:12711221; IBA; IEA; ISO
- Cbx5 (chromobox 5): part of, IDA PMID:12242305
- Hint1 (histidine triad nucleotide binding protein 1): part of, ISS; IEA; ISO
- Hdac5 (histone deacetylase 5): part of, TAS PMID:12711221; IBA
- Hdac7 (histone deacetylase 7): part of, TAS PMID:12711221; IBA
- Hdac9 (histone deacetylase 9): part of, TAS PMID:12711221
- Nrip1 (nuclear receptor interacting protein 1): part of, IPI with UniProtKB:O15379 PMID:11278635
- Mbd3 (methyl-CpG binding domain protein 3): part of, IEA
- Mta2 (metastasis-associated gene family, member 2): part of, IDA PMID:10444591
- Mecom (MDS1 and EVI1 complex locus): colocalizes with, ISS; ISO
- Dnttip1 (deoxynucleotidyltransferase, terminal, interacting protein 1): part of, ISS; IEA; ISO
- Rere (arginine glutamic acid dipeptide (RE) repeats): part of, IPI with Hdac1 PMID:14645126
- Sap30 (Sin3A associated protein 30): part of, IBA; IEA; ISO

Genes annotated directly: part of, IBA (6):
Mbd1, Mbd3l1, Rcor1, Rcor2, Rcor3, Trerf1

Genes annotated directly: part of, IEA; ISO (5):
- Rbbp7 (retinoblastoma binding protein 7, chromatin remodeling factor)
- Sin3a (SIN3 transcription regulator family member A)
- Mier1 (MEIR1 treanscription regulator)
- Hdac6 (histone deacetylase 6)
- Rbbp4 (retinoblastoma binding protein 4, chromatin remodeling factor)

Genes annotated directly: part of, ISO (4):
Hr, Mier2, Ncor1, Zfp217

Further genes annotated to more specific terms (41):
Vps72, Chd3, Chd5, Gatad2a, Brms1l, Ruvbl1, Kmt2e, Csnk2a1, Actr6, Cdk2ap1, Setd5, Ep400, Srcap, Arid4a, Mta1, Suds3, Cfdp1, Ing2, Arid4b, Brms1, Dmap1, Tet1, Sin3b, Ruvbl2, Anp32e,
Morf4l1, Chd4, Phf12, Znhit1, Brd8, Sap130, Mta3, Trrap, Kat5, Gatad2b, Ing1, Ogt, Cdk2ap2, Ing3, Sinhcaf, Sall1
